GO term: phosphatidylcholine metabolic process
Species: Rattus norvegicus
Database: Gene Ontology annotations
Description: The chemical reactions and pathways involving phosphatidylcholines, any of a class of glycerophospholipids in which the phosphatidyl group is esterified to the hydroxyl group of choline. They are important constituents of cell membranes.
Identifier: GO:0046470
Synonyms: phosphatidylcholine metabolism
Parent terms: is a glycerophospholipid metabolic process
Child terms with annotated genes: phosphatidylcholine biosynthetic process (17); phosphatidylcholine catabolic process (12); phosphatidylcholine acyl-chain remodeling (13); phosphatidylethanolamine acyl-chain remodeling (8)
Aspect: biological process
Evidence codes: IBA biological aspect of ancestor; IDA direct assay; IEA electronic annotation; IEP expression pattern; IMP mutant phenotype; ISO sequence orthology; ISS sequence or structural similarity

Genes annotated directly (14):
- Hsd3b1 (hydroxy-delta-5-steroid dehydrogenase, 3 beta- and steroid delta-isomerase 1): involved in, IEP PMID:2590715
- Lipc (lipase C, hepatic type): involved in, IDA PMID:2223857
- Abca3 (ATP binding cassette subfamily A member 3): involved in, ISS; IEA; ISO
- Plaat1 (phospholipase A and acyltransferase 1): involved in, IEA; ISO
- Pla2g15 (phospholipase A2, group XV): involved in, IMP PMID:11238016; ISS; IBA; IEA; 1 more
- Pla2g3 (phospholipase A2, group III): acts upstream of or within, ISO | involved in, IEA; ISO
- Pnpla6 (patatin like domain 6, lysophospholipase): involved in, IEA
- Apoa4 (apolipoprotein A4): involved in, IEA; ISO
- Lcat (lecithin cholesterol acyltransferase): involved in, ISS; IEA; ISO
- Pla2g10 (phospholipase A2, group X): involved in, ISS; IBA; ISO
- Pla2g2a (phospholipase A2 group IIA): involved in, ISS; IBA; IEA; ISO
- Abhd3 (abhydrolase domain containing 3, phospholipase): involved in, IBA; IEA; ISO
- Pla2g1b (phospholipase A2 group IB): involved in, IBA; ISO
- Mecp2 (methyl CpG binding protein 2): acts upstream of or within, ISO

Genes annotated directly: involved in, ISO (4):
- Pla2g2d (phospholipase A2, group IID)
- Pla2g2e (phospholipase A2, group IIE)
- Stard7 (StAR-related lipid transfer domain containing 7)
- Pon1 (paraoxonase 1)

Genes annotated directly: involved in, IBA (4):
Oc90, Pla2g2c, Pla2g2f, Pla2g5

Further genes annotated to more specific terms (36):
Pcyt1a, Pnpla8, Nr1h3, Gdpd3, Pnliprp2, Chpt1, Nr1h2, Cept1, Fgf7, Lpcat3, Mboat1, Lpcat1, Lpcat4, Pnpla7, Phka1, Pemt, Enpp2, Chkb, Chka, Pla2g4b, Pcyt1b, Gpat4, Mboat2, Mboat7, Pla2g7,
Dbi, Pla2g6, Apoa1, Dhrs7b, Lpgat1, Pla2g4c, Fabp5, Apoa2, Pla2g4a, Lpcat2, Plb1
